microRNA set: LRRC37A16P
Species: Homo sapiens
Database: miEAA, NPInter mature

microRNAs (9):
hsa-miR-135b-5p, hsa-miR-138-2-3p, hsa-miR-145-3p, hsa-miR-3529-5p, hsa-miR-370-3p, hsa-miR-379-3p, hsa-miR-5195-3p, hsa-miR-6504-3p, hsa-miR-760
